Organism: Homo sapiens
Source: Harmonizome dataset Pathway Commons Protein-Protein Interactions
Set type: interacting protein
Association: protein-protein associations from low-throughput or high-throughput protein-protein interaction data
Measurement: association by data aggregation

Genes (573):
AARS1, ABCE1, ACAT1, ACO2, ACP1, ACSM3, ACTC1, ACTN4, ACTR2, ACTR3, ADAMTSL4, AFDN, AGFG1, AIMP2, AK2, AKR7A2, ALDH18A1, ANKHD1, ANKRD17, ANXA1, ANXA2, AP2A1, AP2B1, AP2M1, AP2S1,
APOE, APRT, ARF5, ARL2, ARPC3, ARPC4, ASNS, ATAD3A, ATP5F1A, ATP5F1B, ATP5ME, ATP5PO, ATXN2L, BLVRB, BOLA2, BUB3, BYSL, CACYBP, CAD, CAPN1, CAPNS1, CAPRIN1, CAPZB, CBL, CBX3,
CCAR1, CCT2, CCT3, CCT4, CCT6A, CCT7, CCT8, CD2AP, CDK1, CFL1, CHCHD3, CHD4, CHMP2A, CHMP4B, CIRBP, CLIC1, CLTA, CLTC, CNBP, CNOT1, COASY, CORO1C, CPSF7, CRKL, CSE1L,
CSNK1A1, CSNK2B, CTSD, CTSH, CYCS, DARS1, DAZAP1, DBN1, DDOST, DDX1, DDX17, DDX18, DDX21, DDX39B, DDX3X, DDX42, DDX5, DDX6, DECR1, DHCR24, DHX16, DHX30, DIAPH1, DIMT1, DNAJC7,
DNM2, DNMT1, DRG1, DYNC1H1, EBNA1BP2, EDC4, EEF1B2, EEF1D, EEF1E1, EEF2, EFTUD2, EIF2S1, EIF3A, EIF3B, EIF3C, EIF3D, EIF3E, EIF3I, EIF3K, EIF3L, EIF4A1, EIF4A3, EIF4E, EIF4G1, EIF4G2,
EIF4H, ELAVL1, EMD, ENO1, EPN1, EPRS1, EPS15, EPS15L1, ERLIN1, ERLIN2, ESD, ESYT1, ETF1, FARSB, FASN, FBL, FERMT3, FKBP4, FLNA, FLNC, FLOT1, FSCN1, FUBP1, FUBP3, FUS,
G3BP1, GALK1, GANAB, GAPDH, GART, GCN1, GLRX3, GMPS, GNAI3, GNB1L, GOLGA7, GP1BB, GRB2, GSTK1, GSTP1, GTF2B, H1-10, H1-4, H1-5, H2BC13, H3-4, H4C6, HADHA, HBA2, HBE1,
HBG1, HBG2, HBZ, HEATR1, HIP1, HIP1R, HK2, HMGA1, HMGB1, HMGB2, HNRNPA0, HNRNPA1, HNRNPA2B1, HNRNPA3, HNRNPAB, HNRNPC, HNRNPD, HNRNPDL, HNRNPF, HNRNPH1, HNRNPH3, HNRNPK, HNRNPL, HNRNPM, HNRNPR,
HNRNPU, HP1BP3, HSD17B10, HSP90AA1, HSP90AB1, HSPA1B, HSPA5, HSPA8, HSPA9, HSPB1, HSPD1, HSPE1, IARS1, IGF2BP1, IGF2BP2, IGF2R, IGHG1, ILF2, ILF3, IMMT, INPPL1, INSIG1, INSIG2, IPO5, IPO7,
IQGAP1, IST1, ITGA4, ITGA5, ITGB1, ITSN2, KHSRP, KIDINS220, KIF2C, KPNA2, KRT1, KRT10, KRT16, KRT18, KRT19, KRT2, KRT6A, KRT8, LARP1, LARS1, LDHA, LDHB, LGALS1, LMNA, LMNB1,
LONP1, LRPPRC, LRRC59, LSM3, LYPLA1, MACF1, MACROD1, MACROH2A1, MAP4, MAPK1, MARS1, MATR3, MBNL1, MBTPS1, MCM2, MCM3, MCM5, MCM6, MCM7, MDH2, MDN1, MEMO1, MIF, MRPL19, MRPS23,
MRTO4, MSN, MTHFD1, MTREX, MYBBP1A, MYH10, MYH9, MYL4, MYL6, MYO18A, NAA15, NAA38, NACA, NAPA, NAT10, NDUFA2, NDUFS1, NDUFS3, NONO, NOP56, NPM1, NQO1, NRF1, NSUN2, NTPCR,
NUCLEOLIN, NUDC, NUDT21, NUP155, NUP188, NUP205, NUP210, NUP214, NUP93, PABPC1, PABPC4, PAFAH1B3, PAICS, PARP1, PCBP1, PCBP2, PCM1, PCMT1, PDCD10, PDCD6IP, PDHA1, PES1, PFDN2, PFKP, PFN1,
PGAM5, PGRMC1, PHB2, PHF5A, PHGDH, PI4KA, PICALM, PIK3R2, PIN1, PKM, PLEC, PMVK, PNP, PPA1, PPIA, PPID, PPIH, PPIL1, PPP1CA, PPP1CB, PPP1CC, PPP2R1A, PPT1, PRDX2, PRDX3,
PRDX6, PRKDC, PRMT1, PRMT5, PRPF3, PRPF8, PRRC2C, PSMA1, PSMA3, PSMA4, PSMA5, PSMA6, PSMA7, PSMB1, PSMB2, PSMB6, PSMC5, PSMC6, PSMD11, PSMD12, PSMD13, PSMD2, PSMD3, PSMD9, PSME3,
PTBP1, PTGES3, PTPN11, PTPN23, PUM1, PYCR1, QARS, QKI, RAB10, RAB35, RAB5C, RAC1, RAC2, RACK1, RALY, RAN, RANBP1, RAP1B, RAP2B, RARS1, RAVER1, RBM14, RBM3, RBM4, RBMX,
RCC1, RCC2, RFC4, RNF139, RPA1, RPL10, RPL10A, RPL11, RPL12, RPL13, RPL13A, RPL14, RPL15, RPL17, RPL18, RPL18A, RPL19, RPL21, RPL22, RPL23A, RPL26, RPL27A, RPL28, RPL3, RPL30,
RPL31, RPL32, RPL35, RPL36, RPL38, RPL4, RPL5, RPL6, RPL7, RPL7A, RPL8, RPLP0, RPS10, RPS11, RPS13, RPS14, RPS15A, RPS16, RPS18, RPS19, RPS2, RPS20, RPS21, RPS23, RPS24,
RPS25, RPS26, RPS27, RPS28, RPS3, RPS3A, RPS4X, RPS5, RPS6, RPS7, RPS8, RPS9, RPSA, RSL1D1, RUVBL2, S100A7, S100A8, SAR1B, SARS1, SART3, SCRIB, SDCBP, SDHA, SDHB, SEC24B,
SEC24C, SEC31A, SEC61B, SEPTIN7, SF1, SF3B3, SFPQ, SLC25A5, SLC2A1, SLIRP, SMARCA4, SMARCA5, SMCHD1, SND1, SNRNP200, SNRNP70, SNRPA1, SNRPD1, SNRPD2, SNRPD3, SNRPF, SNU13, SNX3, SPTBN1, SREBF1,
SREBF2, SRM, SRP14, SRP9, SRSF1, SRSF6, SRSF9, SSRP1, STAT5B, STMN1, STOM, STON2, SYK, SYNCRIP, TAGLN2, TARDBP, TARS1, TBC1D15, TCERG1, TCP1, TFAM, TFRC, TIA1, TIAL1, TLN1,
TMPO, TNPO1, TOMM34, TOP1, TOP2A, TRAP1, TRIM28, TTC9C, TTLL12, TUBB, TUBB4B, TUBB6, TXN, U2AF2, UBAP2L, UBC, UBE2M, UBE2NL, UBL5, UBR4, UCK2, UPF1, UTP18, VAMP8, VAPA,
VARS1, VASP, VCAM1, VCL, VCP, VDAC1, VDAC2, VIM, VTA1, WDR36, XPO1, XPO5, XRCC5, XRCC6, YARS1, YBX1, YES1, YTHDF2, YWHAB, YWHAE, YWHAG, YWHAZ, ZYX

Gene set: SCAP
SREBF chaperone. This gene encodes a protein with a sterol sensing domain (SSD) and seven WD domains. In the presence of cholesterol, this protein binds to sterol regulatory element binding proteins (SREBPs) and mediates their transport from the ER to the Golgi. The SREBPs are then proteolytically cleaved and regulate sterol biosynthesis. [provided by RefSeq, Jul 2008] (NCBI Entrez Gene Database, 22937)
Link: http://www.ncbi.nlm.nih.gov/gene/22937
